Organism: Homo sapiens
Source: Harmonizome dataset PFOCR Pathway Figure Associations 2024
Set type: pathway
Association: protein-pathway associations extracted from figures in published literature
Measurement: association by literature curation

Genes (8):
FGFR4, CYP7A1, CYP8B1, CYP27A1, FGF19, CYP7B1, FGF21, KLB

Set: PMC3060878__F5
FGF19 Regulates Cell Proliferation, Glucose and Bile Acid Metabolism via FGFR4-Dependent and Independent Pathways (Pathway Figure Optical Character Recognition, )
Study: PMC3060878
Link: https://pfocr.wikipathways.org/figures/PMC3060878__F5.html
